Organism: Homo sapiens
Source: Gene Ontology annotations
Aspect: molecular function
Evidence codes: IBA biological aspect of ancestor; IDA direct assay; IEA electronic annotation; IMP mutant phenotype; ISS sequence or structural similarity; NAS non-traceable author statement; TAS traceable author statement

Genes annotated directly (40):
- CACNA1D: enables, IMP PMID:25620733; IMP PMID:28472301
- TRPV5: enables, TAS PMID:10945469; IDA PMID:18768590; TAS; IEA; 2 more
- TRPM6: enables, TAS; IBA
- RYR2 (ryanodine receptor 2): enables, IEA; ISS
- GRIN1 (glutamate ionotropic receptor NMDA type subunit 1): contributes to, IDA PMID:7685113
- TRPM7: enables, IDA PMID:11385574; TAS; IBA; IEA
- TRPC4: enables, IDA PMID:11042129; IDA PMID:11713258; IDA PMID:16144838; TAS; 1 more
- SEC61A1 (SEC61 translocon subunit alpha 1): enables, IMP PMID:28782633
- GRIN3B (glutamate ionotropic receptor NMDA type subunit 3B): contributes to, IEA; ISS PMID:11735224
- TRPC5: enables, IDA PMID:16284075; IDA PMID:20164195; IMP PMID:38959890; TAS; 1 more
- TRPC4AP: enables, TAS
- PSEN1 (presenilin 1): enables, IMP PMID:16959576
- PANX1 (pannexin 1): enables, IMP PMID:16908669
- TRPC6: enables, IMP PMID:26892346; IDA PMID:9930701; TAS; IEA
- PKD2: contributes to, IDA PMID:27214281 | enables, IEA
- RYR1 (ryanodine receptor 1): enables, IEA; ISS
- TRPM2: enables, TAS PMID:9806837; TAS
- PKD2L1: enables, IBA; IEA
- CUL5 (cullin 5): enables, TAS PMID:9581826
- CHRNA7 (cholinergic receptor nicotinic alpha 7 subunit): enables, TAS PMID:11404397
- TRPM3: enables, IDA PMID:32343227; TAS; IBA; IEA
- TRPC1: enables, TAS PMID:8646775; TAS; IEA
- TRPV1: enables, TAS PMID:9349813; TAS; IBA; IEA
- TRPV2: enables, TAS; IBA; IEA
- TMCO1 (transmembrane and coiled-coil domains 1): enables, IDA PMID:27212239; IEA; IBA
- TRPV4: enables, IDA PMID:18458941; IDA PMID:29899501; TAS; IBA; 1 more
- TRPC3: enables, IDA PMID:29726814; IDA PMID:30139744; IDA PMID:35051376; IDA PMID:9417057; 4 more
- MCU: enables, IDA PMID:21685888; IMP PMID:23755363; IDA PMID:24560927; IDA PMID:29954988; 7 more
- TPCN2: enables, IDA (occurs in melanosome) PMID:27140606
- PANX3 (pannexin 3): enables, ISS; IEA
- ORAI1: enables, IDA PMID:31009446
- MCOLN1: enables, IDA PMID:25720963; IDA PMID:29019983; TAS; IEA
- TRPM1: enables, IDA PMID:23452348; TAS PMID:9806836; TAS; IBA
- ANO9 (anoctamin 9): enables, IMP PMID:36520003; IEA
- TRPV3: enables, IDA PMID:12077604; IDA PMID:12077606; IDA PMID:26818531; IDA PMID:38691614; 2 more
- TMC1: enables, ISS; IEA
- CACNB2: enables, NAS PMID:9594024
- TMC2: enables, ISS; IEA
- TRPV6: enables, IDA PMID:11097838; IDA PMID:15184369; IDA PMID:23612980; TAS; 2 more
- PKD1: contributes to, IDA PMID:27214281 | enables, ISS; IEA

Genes annotated directly: enables, IBA (16):
PKDREJ, SLC24A1, GHITM, FAIM2, TMBIM1, SLC24A2, SLC24A5, TMBIM6, GRINA, PKD2L2, SLC24A4, SLC24A3, PKD1L2, PKD1L1, PKD1L3, TMBIM4

Genes annotated directly: enables, TAS; IEA (5):
TRPA1, MCOLN2, MCOLN3, TRPM8, TRPC7

Genes annotated directly: enables, IEA (9):
- TMEM37 (transmembrane protein 37)
- GPM6A (glycoprotein M6A)
- ITPR1 (inositol 1,4,5-trisphosphate receptor type 1)
- GRIN2A (glutamate ionotropic receptor NMDA type subunit 2A)
- ITPR3 (inositol 1,4,5-trisphosphate receptor type 3)
- GRIN3A (glutamate ionotropic receptor NMDA type subunit 3A)
- ITPR2 (inositol 1,4,5-trisphosphate receptor type 2)
- TRPM4
- RYR3 (ryanodine receptor 3)

Complexes and other annotated entities (5):
- Short transient receptor potential channel complex, TRPC1-TRPC5 variant: enables, NAS PMID:22157757
- Short transient receptor potential channel complex,TRPC1-TRPC4 variant: enables, NAS PMID:22157757
- Short transient receptor potential channel complex, TRPC5 variant: enables, NAS PMID:22157757
- Short transient receptor potential channel complex, TRPC4 variant: enables, NAS PMID:22157757
- Short transient receptor potential channel complex,TRPC1-TRPC4-TRPC5 variant: enables, NAS PMID:22157757

Further genes annotated to more specific terms (48):
- BNIP1 (BCL2 interacting protein 1)
- CACHD1 (cache domain containing 1)
- CACNA1A
- CACNA1B
- CACNA1C
- CACNA1E
- CACNA1F
- CACNA1G
- CACNA1H
- CACNA1I
- CACNA1S
- CACNA2D1
- CACNA2D2
- CACNA2D3
- CACNA2D4
- CACNB1
- CACNB3
- CACNB4
- CACNG1
- CACNG2
- CACNG3
- CACNG4
- CACNG5
- CACNG6
- CACNG7
- CACNG8
- CALHM1
- CATSPER1
- CATSPER2
- CATSPER3
- CATSPER4
- GRIA1 (glutamate ionotropic receptor AMPA type subunit 1)
- GRIA3 (glutamate ionotropic receptor AMPA type subunit 3)
- GRIK1 (glutamate ionotropic receptor kainate type subunit 1)
- GRIK2 (glutamate ionotropic receptor kainate type subunit 2)
- GRIK3 (glutamate ionotropic receptor kainate type subunit 3)
- GRIN2B (glutamate ionotropic receptor NMDA type subunit 2B)
- GRIN2D (glutamate ionotropic receptor NMDA type subunit 2D)
- GRM7 (glutamate metabotropic receptor 7)
- NCS1
- OPRM1 (opioid receptor mu 1)
- ORAI2
- ORAI3
- P2RX1 (purinergic receptor P2X 1)
- P2RX4 (purinergic receptor P2X 4)
- STIM2 (stromal interaction molecule 2)
- TPCN1
- TSPOAP1 (TSPO associated protein 1)

GO term: calcium channel activity
Enables the energy-independent facilitated diffusion of a calcium ion through a transmembrane aqueous pore or channel.
Identifier: GO:0005262
Parent terms: is a monoatomic cation channel activity; is a calcium ion transmembrane transporter activity
Child terms with annotated genes: voltage-gated calcium channel activity (43); stretch-activated, monoatomic cation-selective, calcium channel activity (1); store-operated calcium channel activity (10); ligand-gated calcium channel activity (28)
